Organism: Homo sapiens
Source: miEAA, miRWalk Organs mature

microRNAs (14):
hsa-let-7d-5p, hsa-miR-125a-5p, hsa-miR-126-3p, hsa-miR-129-5p, hsa-miR-145-5p, hsa-miR-148a-3p, hsa-miR-155-5p, hsa-miR-19b-3p, hsa-miR-20a-5p, hsa-miR-214-3p, hsa-miR-223-3p, hsa-miR-24-3p, hsa-miR-520h, hsa-miR-92a-3p

microRNA set: Hematopoietic Stem Cells
